Organism: Homo sapiens
Source: DisGeNET, curated associations
Class: Pathologic Function

Associated genes (8):
- MS4A2 (membrane spanning 4-domains A2): score 0.30; CTD; 1 papers
- FCER2 (Fc epsilon receptor II): score 0.30; CTD; 1 papers
- IL4 (interleukin 4): score 0.30; CTD; 3 papers
- IL10 (interleukin 10): score 0.30; CTD; 1 papers
- IL13 (interleukin 13): score 0.30; CTD; 2 papers
- IL18 (interleukin 18): score 0.30; CTD; 1 papers
- PLA2G7 (phospholipase A2 group VII): score 0.30; CTD; 1 papers
- IL33 (interleukin 33): score 0.30; CTD; 1 papers

Disease: Immediate hypersensitivity
UMLS: C0020523
